Set: CDK16
Organism: Homo sapiens
Source: Harmonizome dataset KEA Substrates of Kinases
Set type: kinase
Association: substrate-kinase associations from low-throughput or high-throughput phosphoproteomics data
Measurement: association by data aggregation
cyclin-dependent kinase 16. The protein encoded by this gene belongs to the cdc2/cdkx subfamily of the ser/thr family of protein kinases. It may play a role in signal transduction cascades in terminally differentiated cells; in exocytosis; and in transport of secretory cargo from the endoplasmic reticulum. This gene is thought to escape X inactivation. Alternative splicing results in multiple transcript variants encoding different isoforms. [provided by RefSeq, Dec 2009] (NCBI Entrez Gene Database, 5127)
Link: http://www.ncbi.nlm.nih.gov/gene/5127

Genes (3):
- NSF (N-ethylmaleimide sensitive factor, vesicle fusing ATPase)
- PRKAR1A (protein kinase cAMP-dependent type I regulatory subunit alpha)
- CDK16 (cyclin dependent kinase 16)
